Organism: Homo sapiens
Source: Harmonizome dataset HMDB Metabolites of Enzymes
Set type: metabolite
Association: protein-metabolite associations by manual literature curation
Measurement: association by literature curation

Genes (108):
- PLCG1 (phospholipase C gamma 1)
- LIPF (lipase F, gastric type)
- UNC13B (unc-13 homolog B)
- PRKCA (protein kinase C alpha)
- PRKCQ (protein kinase C theta)
- PNLIPRP1 (pancreatic lipase related protein 1)
- GMIP (GEM interacting protein)
- PLCH2 (phospholipase C eta 2)
- PRKD1 (protein kinase D1)
- PLCD4 (phospholipase C delta 4)
- TRPC6 (transient receptor potential cation channel subfamily C member 6)
- PRKCE (protein kinase C epsilon)
- CDIPT (CDP-diacylglycerol--inositol 3-phosphatidyltransferase)
- PRKCG (protein kinase C gamma)
- PRKD2 (protein kinase D2)
- LIPE (lipase E, hormone sensitive type)
- PNPLA2 (patatin like domain 2, triacylglycerol lipase)
- MYO9B (myosin IXB)
- BRAF (B-Raf proto-oncogene, serine/threonine kinase)
- CDC42BPA (CDC42 binding protein kinase alpha)
- CHPT1 (choline phosphotransferase 1)
- SLC27A1 (solute carrier family 27 member 1)
- PLPP2 (phospholipid phosphatase 2)
- AWAT2 (acyl-CoA wax alcohol acyltransferase 2)
- PLCZ1 (phospholipase C zeta 1)
- RASGRP1 (RAS guanyl releasing protein 1)
- KSR1 (kinase suppressor of ras 1)
- ARHGAP29 (Rho GTPase activating protein 29)
- AWAT1 (acyl-CoA wax alcohol acyltransferase 1)
- UNC13C (unc-13 homolog C)
- RAF1 (Raf-1 proto-oncogene, serine/threonine kinase)
- DGKG (diacylglycerol kinase gamma)
- ROCK2 (Rho associated coiled-coil containing protein kinase 2)
- DEF8 (differentially expressed in FDCP 8 homolog)
- PRKCB (protein kinase C beta)
- PLCH1 (phospholipase C eta 1)
- PLCD3 (phospholipase C delta 3)
- TRPC7 (transient receptor potential cation channel subfamily C member 7)
- RASGRP2 (RAS guanyl releasing protein 2)
- PLCB4 (phospholipase C beta 4)
- LIPG (lipase G, endothelial type)
- PCYT1A (phosphate cytidylyltransferase 1A, choline)
- ROCK1 (Rho associated coiled-coil containing protein kinase 1)
- RASSF1 (Ras association domain family member 1)
- VAV3 (vav guanine nucleotide exchange factor 3)
- PLEKHM1 (pleckstrin homology and RUN domain containing M1)
- PLPP1 (phospholipid phosphatase 1)
- SGMS1 (sphingomyelin synthase 1)
- RASGRP4 (RAS guanyl releasing protein 4)
- PRKCD (protein kinase C delta)
- CDC42BPB (CDC42 binding protein kinase beta)
- STAC3 (SH3 and cysteine rich domain 3)
- SGMS2 (sphingomyelin synthase 2)
- DGKQ (diacylglycerol kinase theta)
- DGKK (diacylglycerol kinase kappa)
- PLCD1 (phospholipase C delta 1)
- PRKCH (protein kinase C eta)
- CEL (carboxyl ester lipase)
- DGAT2 (diacylglycerol O-acyltransferase 2)
- AKAP13 (A-kinase anchoring protein 13)
- CDC42BPG (CDC42 binding protein kinase gamma)
- PNLIPRP2 (pancreatic lipase related protein 2 (gene/pseudogene))
- MOGAT1 (monoacylglycerol O-acyltransferase 1)
- PLCE1 (phospholipase C epsilon 1)
- PITPNM1 (phosphatidylinositol transfer protein membrane associated 1)
- DGAT2L6 (diacylglycerol O-acyltransferase 2 like 6)
- PRKD3 (protein kinase D3)
- CDS1 (CDP-diacylglycerol synthase 1)
- LIPC (lipase C, hepatic type)
- LPL (lipoprotein lipase)
- ARAF (A-Raf proto-oncogene, serine/threonine kinase)
- PNLIP (pancreatic lipase)
- PLCB2 (phospholipase C beta 2)
- PRKCZ (protein kinase C zeta)
- ARHGAP45 (Rho GTPase activating protein 45)
- DGKE (diacylglycerol kinase epsilon)
- DAGLB (diacylglycerol lipase beta)
- CIT (citron rho-interacting serine/threonine kinase)
- TRPC3 (transient receptor potential cation channel subfamily C member 3)
- DGKA (diacylglycerol kinase alpha)
- PLCG2 (phospholipase C gamma 2)
- PNPLA3 (patatin like domain 3, 1-acylglycerol-3-phosphate O-acyltransferase)
- DGKH (diacylglycerol kinase eta)
- KSR2 (kinase suppressor of ras 2)
- DGAT1 (diacylglycerol O-acyltransferase 1)
- ARHGEF28 (Rho guanine nucleotide exchange factor 28)
- RAPGEF2 (Rap guanine nucleotide exchange factor 2)
- PRKCI (protein kinase C iota)
- PLCB3 (phospholipase C beta 3)
- PLPP3 (phospholipid phosphatase 3)
- GAL3ST1 (galactose-3-O-sulfotransferase 1)
- VAV2 (vav guanine nucleotide exchange factor 2)
- AGK (acylglycerol kinase)
- PLCB1 (phospholipase C beta 1)
- PNLIPRP3 (pancreatic lipase related protein 3)
- DAGLA (diacylglycerol lipase alpha)
- DGKB (diacylglycerol kinase beta)
- DGKI (diacylglycerol kinase iota)
- PGS1 (phosphatidylglycerophosphate synthase 1)
- PLEKHM3 (pleckstrin homology domain containing M3)
- UNC13A (unc-13 homolog A)
- DGKD (diacylglycerol kinase delta)
- PNPLA4 (patatin like domain 4, phospholipase and triacylglycerol lipase)
- TNS2 (tensin 2)
- CDS2 (CDP-diacylglycerol synthase 2)
- MOGAT2 (monoacylglycerol O-acyltransferase 2)
- MOGAT3 (monoacylglycerol O-acyltransferase 3)
- ARHGEF2 (Rho/Rac guanine nucleotide exchange factor 2)

Gene set: DG(18:2n6/0:0/20:2n6)
Link: http://www.hmdb.ca/metabolites/HMDB56284
